# 500 genes down-regulated by SARS-CoV-2 in A549-ACE2 cells from GSE154613 berbamine

Organism: Homo sapiens
Source: Enrichr library COVID-19 Related Gene Sets 2021
Set type: gene sets from coronavirus studies: infection signatures, host interactors and screen hits
Resource: https://maayanlab.cloud/covid19/

Genes (455):
HELLS RNF38 THAP5 FAM199X SMARCAD1 MMGT1 PI4K2B CTBS GPR180 LATS1 CBFB SEPSECS CCNC CAPZA2 ENPP4 RHOT1 NUDT21 NDUFC2 SKA2 NIPA2 ACTR6 SREK1IP1 BRIP1 PTGES3 CTNNAL1
KNTC1 HMMR SKIL PTPN12 SPCS3 ZMYM1 NDFIP2 LEPROTL1 LTN1 EXOC6 STARD4 GNPNAT1 TOP2A DHX36 YEATS4 HORMAD1 TGFB2 UBE2W FBXO11 XPOT PHF6 SKA3 CHMP2B SMC4 RAB2A
ATAD5 LIN7C COPS2 RALGPS2 CALM2 SLC25A40 PPP1CB RNF139 UCHL5 XPO1 STYX SLC25A36 MKLN1 LYSMD3 NCKAP1 SSR3 TMEM126B GUF1 LAMTOR3 DNAJC10 TTK SMNDC1 SH3BGRL ARL8B TSNAX
PICALM PFN2 TMEM60 TMEM68 HAUS3 ZFAND6 CYCS ZNF518A BRCA2 AP5M1 BTF3L4 MDM2 DPY19L1 CTDSPL2 PLEKHA1 SHOC2 LONRF1 LGR4 USP45 GNA13 KATNBL1 AP3S1 RAP2A PPP2R5E CMTM6
GRPEL2 CASD1 TPD52 SLC5A3 SNX16 LRRC58 ELMOD2 SLC35A1 RPAP3 ZNF780B ZNF770 ALG10B RFK BET1 CLDN12 KIF14 THAP9 ARL5B CCNG1 AEBP2 HPGD TRAM1 DRAM2 RAB11FIP2 CDC50A
NAP1L1 NXT2 SLCO1B3 CUL5 ZBTB33 RMI1 ZFAND1 ORC4 GNB4 GLMN CCDC18 RAB14 ASNS ATAD1 ATP6V1C1 GEN1 RAB8B PERP BIRC2 PPP2R5A RAD54B TM9SF3 ARPP19 PTBP3 CYP51A1
ABHD13 MMS22L FBXO28 GULP1 USP1 PARD6B ECT2 LRRC8B TRAPPC6B AMMECR1 TMEM41B UBE3A PHTF2 TMEM87B MYBL1 VBP1 TSPAN13 SOCS4 LRRCC1 IL18 MAD2L1 SCAI CD24 MED21 CLIC4
ZBED5 DPY19L4 TMEM170B PPP3R1 SGTB REEP3 TMEM123 RAD17 ERI2 IREB2 TMEM167A NDFIP1 PCNP TMEM156 CEP57 ITGB3BP NAE1 RNF11 MNS1 GOLGA8B G2E3 EXOC5 MARCKS GCFC2 SMC6
DCUN1D1 RB1 DDX60L TMEM135 EXOC1 SCFD1 VMA21 ARL6IP1 PPP1CC GLS OCIAD1 TMEM106B MSMO1 TMED5 PRKACB JKAMP CHPT1 CREG1 MAP9 GNAI1 TSEN15 TMEM161B SYPL1 ZDHHC2 KIF20B
ZMYM5 APPBP2 ARMC1 TVP23B PARPBP GNPDA2 YIPF4 ZDHHC17 SDHD RAB1A UBLCP1 GSKIP PPP6C GLRX2 ZNF107 HAUS6 TIA1 CHIC1 CNOT6 ZBTB1 ZBTB41 FLVCR1 PTP4A1 YIPF6 ATG4C
OSGIN2 SCYL2 PIBF1 DPY19L3 KLHL28 SIAH1 GLO1 GXYLT1 ARHGAP5 IFT80 CCDC39 AGPAT5 CPEB2 SLC26A2 CD47 TMEM65 ETNK1 BTBD1 NUCKS1 CENPK ABCE1 DCK PCGF5 RIOK3 SYCP2
EIF1AX ST8SIA4 ZDHHC20 CUL4B ETAA1 ZHX1 DCUN1D4 WDR5B CFL2 PAXBP1 MTBP FGD4 DBF4 BCAP29 FPGT MOB1B SCAMP1 VAPA TMEM64 SLC25A32 TRIQK MGST1 CCDC82 FAM133B EPM2AIP1
LYPLA1 NANP SLC25A46 NAA50 FASTKD1 ZBTB6 CRLS1 KRAS LZTFL1 UBE2G1 NR1D2 FBXL3 EIF5 ZNF273 MSL2 TBC1D23 EMB EEF1E1 PPIP5K2 CCPG1 RAB22A CCDC91 CD58 MCOLN3 KITLG
CGGBP1 CENPE RHOQ EIF5A2 PRPF39 YES1 BIVM ARL5A KPNA3 PRKAR2B PPP2R3C TFPI LRRC40 MTX3 DNA2 PAPOLA DESI2 EIF3E ARHGAP11A ESCO2 EGLN1 ZMPSTE24 IFRD1 MBTPS2 ABCA5
MBNL1 FOXN2 LMBRD1 MINPP1 OSTM1 TP53INP1 TMEM70 SOS2 LBR WDR72 UHMK1 RBPJ SCOC DSTN DNAJB4 BBS10 CAV1 LAMP2 TRIM59 MOSPD1 UBE2D1 RYBP ELK4 RRAGC AZIN1
FAR1 UBXN2B PM20D2 ELOVL7 NAA30 SESN3 TMEM168 NUF2 SLC35B3 ZDHHC21 CSE1L TRMT13 PAQR3 C1GALT1 TMX3 SLC35A5 SLC38A2 BCAT1 SLC2A13 ZNF92 CD164 SLC35F5 GNG12 RSL24D1 DEPDC1
UBE2K COMMD10 CAPZA1 ZNF654 IDI1 FAM111B SIRT1 SNX14 ACER3 TRPC1 ANKRD49 CMPK1 RTN4 HAT1 NCAPG RBAK DYNLT3 CCNG2 DEK ATP6AP2 SMAD5 ZNF280C APPL1 FAABTP GMFB
TFAM HECTD2 KIAA1586 NEK7 HSD17B12 AP1S2 TMED7 TMEM33 ARMC10 FGF2 SGPP1 ITM2B PGAP1 CHURC1 YOD1 POLI SLC30A5 ORC3 SLC35A3 TMTC3 GOLT1B ALG6 DNAJB9 PCMTD1 SUCO
TRUB1 SRP9 MANEA RCHY1 ZWILCH

Study: GSE154613
